Gene list: Life Expectancy
Species: Homo sapiens
Database: Enrichr library PhenGenI Association 2021
Set type: genes mapped to variants associated with a trait
Resource: https://www.ncbi.nlm.nih.gov/gap/phegeni

Genes (39):
- NIPA2P3 (NIPA2 pseudogene 3)
- GRM7-AS3 (GRM7 antisense RNA 3)
- HECW2 (HECT, C2 and WW domain containing E3 ubiquitin protein ligase 2)
- REG3G (regenerating family member 3 gamma)
- FBN2 (fibrillin 2)
- LINC00974 (long independently transcribed non-coding RNA 974)
- NALCN-AS1 (NALCN antisense RNA 1)
- MACIR (macrophage immunometabolism regulator)
- TSN (translin)
- IGF2BP2 (insulin like growth factor 2 mRNA binding protein 2)
- VXN (vexin)
- PRKG1-AS1 (PRKG1 antisense RNA 1)
- RPS3AP9 (RPS3A pseudogene 9)
- CDC14BL (CDC14 cell division cycle 14 C-like)
- CCDC34P1 (coiled-coil domain containing 34 pseudogene 1)
- SYT1 (synaptotagmin 1)
- RPS26P13 (ribosomal protein S26 pseudogene 13)
- C1QBPP1 (complement C1q binding protein pseudogene 1)
- MYBL1 (MYB proto-oncogene like 1)
- GBP1P1 (guanylate binding protein 1 pseudogene 1)
- RNA5SP73 (RNA, 5S ribosomal pseudogene 73)
- NUDT12 (nudix hydrolase 12)
- RAD51L3-RFFL (RAD51L3-RFFL readthrough)
- LINC00607 (long independently transcribed non-coding RNA 607)
- TYRL (tyrosinase like (pseudogene))
- CNOT2 (CCR4-NOT transcription complex subunit 2)
- RFFL (ring finger and FYVE like domain containing E3 ubiquitin protein ligase)
- AGBL1 (AGBL carboxypeptidase 1)
- FOLH1 (folate hydrolase 1)
- ZBTB20 (zinc finger and BTB domain containing 20)
- CYCSP6 (CYCS pseudogene 6)
- ATXN1 (ataxin 1)
- LRRC8B (leucine rich repeat containing 8 VRAC subunit B)
- PLXNA2 (plexin A2)
- CNTNAP5 (contactin associated protein family member 5)
- ABHD17C (abhydrolase domain containing 17C, depalmitoylase)
- MYRFL (myelin regulatory factor like)
- ABCA13 (ATP binding cassette subfamily A member 13)
- RPL36AP23 (ribosomal protein L36a pseudogene 23)
